Organism: Homo sapiens
Source: ChEA3 tissue library, liver
Content: genes co-expressed with the factor in samples of this tissue

Co-expressed genes (300):
SLC30A7, NDNF, LHFPL3, CLDN18, PTPRZ1, GDAP2, BNIP5, DNASE1, MYO9A, TRPM6, PIK3C2A, USP53, HOOK3, SERAC1, CBLIF, KLHL1, HEPH, MALRD1, LRCH2, ZNF320, CHRNA6, RFLNA, DCUN1D3, MMP16, CNKSR2,
KCNJ13, CPA2, MAGED4, MORF4L2, RP11-112L18.1, MAB21L1, MIER3, RP11-537I16.2, PGM3, KATNBL1, PARD6B, PCDH10, EFNB2, NSUN7, IL6ST, STARD4, ZNF268, CEP85L, RP11-460N11.2, ARHGAP5, FAM135A, CDC50A, ZNF160, EYA1, BMP2,
SI, PAFAH1B2, ZNF614, PARM1, KLHL7, DNAJB14, GULP1, CRISPLD1, DLG1, RRM2B, CDX2, ALX1, ADRB1, OCLN, SEMA6D, SLC26A7, RAD52, GPATCH2, MIMS1, LRRC4, FEM1B, RBMS3, ARHGAP24, LRRC19, ZDHHC21,
BCL10, HSP90B1, CNTN4, SLC39A10, SNHG33, CACNA1A, NFE2L3, FAM110D, ZNF66, RP11-93O17.2, HSPA13, TIAL1, INTS6, OVOL1, EPCAM, PLAG1, TRO, GRIA4, SYT6, RP11-43P5.1, FLRT3, DCLRE1C, GUCA1A, GUCY2C, ZNF284,
CAMK2D, GLS, HMGN1P14, ZFX, PLEKHA1, ZNF93, LRRC4C, OLFML3, SYT14, RP5-994D16.11, ALG14, SPON1, PHACTR2, SPAG9, OTUD3, RP11-358L22.2, PCNX2, NXPE1, PDIA6, GOLM1, KB-1592A4.16, SCRG1, CYMP, CACHD1, LLNLF-187D8.1,
ELAPOR2, FBXL17, TRIM72, MTHFD2P1, CELF5, TBC1D12, ATAD1, AC078899.3, ZNF100, RBPJ, CASK, CTSV, GPR85, BCDIN3D, STX3, MAPKBP1, GATA6, MOSPD1, SSXP10, FBXL2, PCDHB1, ZNF254, ANK3, EFR3B, CDKL1,
GALNT8, UBTFL9, CLIC6, LRATD1, RP11-820K3.2, LONRF1, GCM1, LNX1, IL1RAPL1, STT3B, RNASEH2B, RPS2P45, CSF2RA, PDIA4, ANKRD50, DNAJC10, LAMTOR3, CD3G, PPM1N, DNAJB5P1, SALL4, SLC9A7, GABBR2, SENP2, PSEN1,
RPGRIP1, DDX52, CTD-2062F14.2, APPL1, P4HA1, ARHGAP44, FLRT2, GBP1P1, RPL34P18, ZDHHC13, GVINP2, ISX, PPIL6, TRIML2, TMEM132D, ZNF518B, TTC17, ZNF415, PGF, LRRC37A, SLIT3, GPR160, ZNF738, GRM3, SEL1L,
RCN2, SEC31A, HSPA5, OR7E148P, ADGRL3, ENTPD4, TFEC, HOXD12, TRIM2, SUZ12P1, TMEM87B, KRAS, ZNF124, DNAJC3, AK4, SPART, RCBTB1, BLTP3A, ZDBF2, HERPUD1, LY75-CD302, PKIB, IFT57, ZRSR2, FRS2,
LMO3, F2RL1, ERO1A, UBA6, MYOG, C1QL2, PTTG1IP, ZNF223, WDR36, GFPT1, TMEM207, SLC35F5, KLHL13, RFX6, SOSTDC1, NAALAD2, ZNF280B, ZNF732, SMARCA1, NEK8, IGFL2, ERMP1, SLC1A3, SKIC3, GAN,
AC121251.1, CDX1, CDS1, USP46, ISL1, PWWP3B, CMTM4, RP11-451G4.2, ROR1, RP5-928E24.4, TMEM41B, RPS3AP46, PKN2, PDP1, POLR2B, LRP2, GNAI3, RPRM, PLEKHH1, APOOP1, RPL7AP64, MALT1, FABP2, ZNF70, MAN2A1,
CCDC186, TNFRSF10B, TSPYL3, SLC26A4, BMP5, RELL1, ASIC2, PDIA3, KDM6A, ENC1, H2AP, NEDD4L, COLEC12, CD164, EVX2, RP11-350G24.2, NXPE4, STAG2, TCEAL9, AFP, PRPF39, SLC26A2, OR7E55P, STX12, ATP4B

Transcription factor: RARB (retinoic acid receptor beta)
